Organism: Homo sapiens
Source: Enrichr library DisGeNET
Set type: genes associated with a disease
Resource: https://www.disgenet.org

Genes (9):
- PCBD1 (pterin-4 alpha-carbinolamine dehydratase 1)
- FXYD2 (FXYD domain containing ion transport regulator 2)
- CLDN19 (claudin 19)
- IFT122 (intraflagellar transport 122)
- CLDN16 (claudin 16)
- FXYD6-FXYD2 (FXYD6-FXYD2 readthrough)
- HNF1B (HNF1 homeobox B)
- SLC12A3 (solute carrier family 12 member 3)
- CASR (calcium sensing receptor)

Set: Hypomagnesemia 2, renal
